septodiagonal transition area
Mus musculus (genes given as human orthologs), Harmonizome dataset Allen Brain Atlas Adult Mouse Brain Tissue Gene Expression Profiles

Set type: tissue
Association: gene-tissue associations by differential expression of gene across tissues
Measurement: gene expression by in situ hybridization

High expression (228):
SYDE2, LHX6, HYAL2, TBXA2R, ZBTB14, IL36R, TIFA, NHEJ1, OR51A7, PIERCE2, BICDL2, SRSF7, ITPRIP, ENTPD1, MESP1, NLRC5, TRAT1, PHOSPHO2, ADAMTS18, HMGB4, OR1I1, GBX1, KLHL5, TOX4, TFAP2E,
NR2C1, WFDC9, PLA2G3, PRSS37, PCDH8, OR52I2, NT5C1B, GTSF1L, METTL1, WDCP, TCERG1L, SLC26A3, GOLGA7, PNMA2, SIGIRR, KLHL29, ARX, HOXA10, INSYN2A, MCHR1, CD53, TP73, FAM174C, TTLL4, PTGS1,
GPR149, SYTL5, WNT16, KLHL7, ALDH1B1, ZSCAN20, TBC1D16, CENPH, CHAD, C1QC, CABYR, KLHL10, TEX22, AUNIP, OR6F1, PPP1R2, PDYN, FGF6, GABRG3, CTC1, DZIP1L, HTR7, ZNF667, SVBP, TCF21,
FNDC11, SEMA3C, KRT15, SGCD, DRD1, ACTRT2, TYMS, HSCB, LMOD3, GPR83, FGD6, ELFN1, MCCC2, MED16, GRM7, TEDC1, RGS9BP, NCAPH, VWA5A, CARTPT, TRIQK, IL36A, TPO, PIK3CG, CCDC6,
APOBEC4, CEBPE, SPINK1, CSMD3, SLC40A1, TBC1D10C, MEST, ZBTB20, RPF2, C17orf58, GRK1, NEU3, GAD1, NPY2R, OR6S1, SLC67A2, GPR6, GAD2, GNB4, ANGPTL7, DDX52, SERTAD4, PHKA1, PDE10A, ZNF267,
VCPKMT, HAPLN1, MBIP, NGFR, GNAL, ALOX12, DHFR, SYCN, SLC32A1, SPAG11B, RIPK3, COL6A1, RIC8B, GPRIN3, ATP11B, IL36B, AKAP1, FAM114A2, RAB3B, RGS9, SGCZ, CHRNA2, TBL3, XPO1, NT5DC1,
ADORA2A, TRIM55, DDB2, ZNF839, LRRC38, CNTROB, GPANK1, HIRIP3, PDE11A, PCED1B, TBX2, ERCC8, DAAM1, C1QA, WNT3A, SCARA5, ZBTB2, CDCA7, LOC646862, VAV1, MAGI3, TMEM190, ZC3H12D, POU3F4, LMLN,
KTI12, SERPINA9, H2AZ2, ELMO1, DRD3, COL9A2, TAC1, MAGOHB, BCAP29, DLX6, NTRK1, C1orf53, CIRBP, CHMP1B, SLA2, RAB27B, PIWIL2, IFIT1B, DXO, ITGB1BP1, LSG1, UCP1, RPS6KA2, WNT2, FAM227B,
VPS28, TGM6, ANKLE1, BCL11B, ECEL1, ERBB4, CRIP1, PHC1, OPRK1, OR51F2, ADCY5, LRIF1, CD247, SERPINB2, KPRP, EFCAB11, GPR88, FLRT3, EPM2AIP1, TMEM86A, ERLIN1, RTL3, ITGAM, KHK, C12orf60,
TEAD4, TP53RK, CDC27

Low expression (371):
GPATCH2, KRT8, CRISP1, EPG5, BCDIN3D, HSH2D, ZNF8, SACK1E, CWF19L2, NRN1L, TAS1R2, ERI1, POLR1C, GTPBP3, LCP2, NOX3, UPP1, TEX30, CD164L2, ADORA1, HDDC2, CCDC39, ITGB6, GGPS1, CACNA1S,
FBLN5, DAPK3, DAB2, OSTN, TSPAN12, UNC119B, CEP57, NMNAT1, MBD1, ZBTB26, C1orf56, ARAP2, CFAP299, MYO7A, SPATA4, ELP4, PAPLN, SLC4A5, PTPN7, CIMIP4, RBMX, VPS13A, PRSS58, RECQL4, MSANTD1,
FAM8A1, ZFP2, URB2, NPNT, CDK5RAP2, TIGD5, MED20, FBXO48, TMTC3, RIMS4, GLI2, FBXO16, IL9R, KCNJ3, KIF1C, PIGG, ELL2, SHISA4, TDRD9, DDX51, RBFA, PLXDC1, HBEGF, TAS2R31, UBE2D2,
LIAT1, DSN1, NOL10, SLC30A3, IFNB1, SCRT2, FOXRED2, KRT73, MCM2, DHX37, LRRIQ3, MYF6, ALLC, HIPK4, INHBB, NUP155, TG, ADCY4, AP1G2, ITGA7, FRMPD1, OOSP2, CDON, ARMC3, GLRX3,
TMEM8B, MATN3, NECAB3, SEC23A, FBLN7, FOXR2, ZIC3, FOXK2, RILP, ADAMTS7, UBXN1, SPA17, SSTR5, OSGEPL1, ARHGAP9, ARFIP1, TTLL7, NOP10, TBC1D1, DUOX1, IQUB, TMEM216, NID1, FOXI2, TLE6,
SLFN12L, ZSWIM8, GPR119, NADK2, ZNF665, HERPUD2, PLA2G2D, TOMM22, KDM4C, COQ6, MRPS34, FOXI1, CXXC5, LAMC2, TELO2, NRN1, TLL1, PPFIBP2, CLDN17, INSR, TEKT5, CSNK1D, TREML2, CD70, FBXL15,
TNNT2, LPIN3, BDH2, INVS, MRRF, STYK1, DLC1, APBA1, EEF1AKMT1, CRIPT, KLHDC7A, COQ3, TNKS2, PTPN3, HES2, STARD10, DARS1, PARP14, PIRT, POGLUT1, MID1, SPRED2, FAM13C, GLS2, KREMEN2,
PI15, VGLL4, ARHGEF28, NFIC, PLA2G2E, IPMK, MCTS1, RAB34, HDAC9, PLPPR1, SRL, CARMIL2, ERICH6, EMC10, TRIM14, SCEL, GLYCTK, ZNF274, LIPF, WRAP53, DDX20, SPATA46, LRBA, SSNA1, RGS6,
HYCC2, HDAC1, PGK2, EML4, GPRC6A, ALDH7A1, HELB, AARD, VWA5B1, SLC16A12, ANKRD29, ACP3, APBB2, TYK2, GNPTAB, RASAL2, AP3M1, FGF5, KICS2, ACKR4, RNF217, QTMAN, HMCN1, LARP6, ALOX5,
LYG2, MTCH2, PSMB3, PIK3C2A, CNTRL, ABCC1, TMEM154, COBLL1, EFR3B, SPIN4, METTL21C, AP1S3, CBX8, USP44, PDGFA, PSD4, STOML3, LUZP2, ORAI3, ZCCHC2, PALM2AKAP2, YEATS4, PRKCA, HDAC4, KCTD18,
ZNF266, SLC37A2, NXT2, SLC2A6, DRG2, RWDD1, DHX29, SYVN1, ADPRHL1, ABCB8, SV2B, FKTN, TBC1D12, UBAP1, CYP4F2, GLT8D2, TLCD3A, DDX59, URB1, SUDS3, PTPN14, POLR2A, KPNA1, COLGALT2, ACOX2,
ASCC3, HDHD3, DYNLT2B, FAAH, MED12, KLHL26, PRDM15, PFN1, ZC3HAV1L, E2F8, INA, BBS1, GLS, MREG, TRAPPC6A, OPA3, WDR89, SHPRH, UBAC1, RPGRIP1, ARSA, LIG3, BRPF1, KCNMB2, HILPDA,
PATJ, NEUROD1, GALE, UGT1A4, ZKSCAN3, POLR3K, TBL1XR1, ACADM, ANKS1A, RAB10, RAB11A, RC3H1, KRTAP15-1, KCNQ2, RP1, GEMIN6, DOK4, PRR32, EAF1, OGFRL1, RALGAPA1, FAM107B, LRRCC1, CPEB1, LSMEM1,
VEGFD, PRX, HEMK1, HMBOX1, HNRNPR, GABBR2, RENBP, MON1A, RAD1, SCFD2, LMAN2, SPG11, METTL24, TNMD, YOD1, LEPR, SNAP23, RTN4R, PCDHA13, VTI1A, ITIH4, PARG, RHOBTB1, MFAP4, GK5,
LYSET, MPDZ, OPLAH, TAF6L, STRBP, RASL11B, JAGN1, CISD3, CHRD, CAMTA2, STK39, GLIS3, SMG6, ST3GAL6, GATAD2A, PREB, CCDC186, CCDC43, CDR2, ICA1, ITSN2
